Organism: Drosophila melanogaster
Source: Alliance of Genome Resources disease annotations
Evidence codes: IEA electronic annotation

Associated genes (1):
- PAPLA1 (Phosphatidic Acid Phospholipase A1): implicated via orthology, IEA based on DDHD2 (Hsa), DDL1 (Sce), Ddhd2 (Mmu)

Disease: hereditary spastic paraplegia 54
A hereditary spastic paraplegia that has material basis in mutation in the DDHD2 gene on chromosome 8p11.
Identifier: DOID:0110806
Synonyms: autosomal recessive spastic paraplegia 54; autosomal recessive spastic paraplegia type 54; DDHD2-RELATED DISORDERS; SPG54
Parent terms: is a autosomal recessive disease; is a hereditary spastic paraplegia
